# (1S,2S)-Bortezomib

Organism: Homo sapiens
Source: Probes & Drugs

Targets (21):
- LONP1 (lon peptidase 1, mitochondrial): biochemical pActivity 5.68
- PSMA1 (proteasome 20S subunit alpha 1): biochemical pActivity 5.82
- PSMA2 (proteasome 20S subunit alpha 2): biochemical pActivity 5.82
- PSMA3 (proteasome 20S subunit alpha 3): biochemical pActivity 5.82
- PSMA4 (proteasome 20S subunit alpha 4): biochemical pActivity 5.82
- PSMA5 (proteasome 20S subunit alpha 5): biochemical pActivity 5.82
- PSMA6 (proteasome 20S subunit alpha 6): biochemical pActivity 5.82
- PSMA7 (proteasome 20S subunit alpha 7): biochemical pActivity 5.82
- PSMA8 (proteasome 20S subunit alpha 8): biochemical pActivity 5.82
- PSMB1 (proteasome 20S subunit beta 1): biochemical pActivity 5.82
- PSMB10 (proteasome 20S subunit beta 10): biochemical pActivity 5.82
- PSMB11 (proteasome subunit beta 11): biochemical pActivity 5.82
- PSMB2 (proteasome 20S subunit beta 2): biochemical pActivity 5.82
- PSMB3 (proteasome 20S subunit beta 3): biochemical pActivity 5.82
- PSMB4 (proteasome 20S subunit beta 4): biochemical pActivity 5.82
- PSMB5 (proteasome 20S subunit beta 5): biochemical pActivity 5.82
- PSMB6 (proteasome 20S subunit beta 6): biochemical pActivity 5.82
- PSMB7 (proteasome 20S subunit beta 7): biochemical pActivity 5.82
- PSMB8 (proteasome 20S subunit beta 8): biochemical pActivity 5.82
- PSMB9 (proteasome 20S subunit beta 9): biochemical pActivity 5.82
- RORC (RAR related orphan receptor C): biochemical pActivity 7.35
